Organism: Danio rerio
Source: Alliance of Genome Resources curated wild-type expression
Aspect: zebrafish anatomy

Genes expressed here (3):
- col18a1a (collagen type XVIII alpha 1 chain a): (Larval:Protruding-mouth, RNA in situ) PMID:19895802
- col4a1 (collagen, type IV, alpha 1): (Larval:Day 4, RNA in situ) PMID:35716957
- shha (sonic hedgehog signaling molecule a): (Hatching:Long-pec, RNA in situ) PMID:26354419

Structure: gut endothelial cell
Identifier: ZFA:0009078
Synonyms: gut endothelial cells
Parent terms: is a anatomical entity; is a columnar/cuboidal epithelial cell; is a endothelial cell; part of gut
